# box H/ACA snoRNP complex

Organism: Danio rerio
Source: Gene Ontology annotations
Aspect: cellular component
Evidence codes: IBA biological aspect of ancestor

A box H/ACA small nucleolar ribonucleoprotein complex located in the nucleolus that catalyzes pseudouridylation of ribosomal RNA residues. The complex is composed of four different core proteins that assemble onto a H/ACA guide RNA scaffold that identifies specific uridines in rRNA for modification during ribosome synthesis.

Genes annotated directly: part of, IBA (4):
nhp2, gar1, dkc1, nop10

Identifier: GO:0031429
Synonyms: box H/ACA small nucleolar ribonucleoprotein complex; box H/ACA snoRNP pseudouridylase complex
Parent terms: is a box H/ACA RNP complex; is a nuclear protein-containing complex; is a catalytic complex; part of nucleolus
